Organism: Homo sapiens
Source: Probes & Drugs

Targets (102):
- AAK1 (AP2 associated kinase 1): biochemical pActivity 5.52
- ABL2 (ABL proto-oncogene 2, non-receptor tyrosine kinase): biochemical pActivity 6.03
- AKT3 (AKT serine/threonine kinase 3): biochemical pActivity 6.1
- AURKA (aurora kinase A): biochemical pActivity 6.01
- AURKB (aurora kinase B): biochemical pActivity 5.68
- BCR (BCR activator of RhoGEF and GTPase): biochemical pActivity 5.89
- BMP2K (BMP2 inducible kinase): biochemical pActivity 5.59
- BTK (Bruton tyrosine kinase): biochemical pActivity 5.91
- CAMK2D (calcium/calmodulin dependent protein kinase II delta): biochemical pActivity 6.46
- CAMK2G (calcium/calmodulin dependent protein kinase II gamma): biochemical pActivity 6.56
- CAMK4 (calcium/calmodulin dependent protein kinase IV): biochemical pActivity 6.39
- CAMKK2 (calcium/calmodulin dependent protein kinase kinase 2): biochemical pActivity 5.54
- CCNH (cyclin H): biochemical pActivity 8.15
- CDK16 (cyclin dependent kinase 16): biochemical pActivity 5.47
- CDK17 (cyclin dependent kinase 17): biochemical pActivity 7.85
- CDK18 (cyclin dependent kinase 18): biochemical pActivity 7.17
- CDK3 (cyclin dependent kinase 3): biochemical pActivity 4.2
- CDK7 (cyclin dependent kinase 7): biochemical pActivity 8.34
- CDKL5 (cyclin dependent kinase like 5): biochemical pActivity 5.71
- CHEK1 (checkpoint kinase 1): biochemical pActivity 6.68
- CHEK2 (checkpoint kinase 2): biochemical pActivity 7.89
- CILK1 (ciliogenesis associated kinase 1): biochemical pActivity 6.62
- CLK1 (CDC like kinase 1): biochemical pActivity 7.05
- CLK4 (CDC like kinase 4): biochemical pActivity 7.89
- ERCC2 (ERCC excision repair 2, TFIIH core complex helicase subunit): biochemical pActivity 8.7
- FER (FER tyrosine kinase): biochemical pActivity 6.1
- FGFR1 (fibroblast growth factor receptor 1): biochemical pActivity 6.68
- FGR (FGR proto-oncogene, Src family tyrosine kinase): biochemical pActivity 7.63
- FLT3 (fms related receptor tyrosine kinase 3): biochemical pActivity 6.7
- FYN (FYN proto-oncogene, Src family tyrosine kinase): biochemical pActivity 6.65
- GAK (cyclin G associated kinase): biochemical pActivity 5.71
- GRK2 (G protein-coupled receptor kinase 2): biochemical pActivity 4.65
- GSK3A (glycogen synthase kinase 3 alpha): biochemical pActivity 5.68
- GSK3B (glycogen synthase kinase 3 beta): biochemical pActivity 6.18
- IKBKE (inhibitor of nuclear factor kappa B kinase subunit epsilon): biochemical pActivity 6.18
- KCNH2 (potassium voltage-gated channel subfamily H member 2): biochemical pActivity 4.38
- LATS1 (large tumor suppressor kinase 1): inhibitor; biochemical pActivity 6.8
- MAP3K11 (mitogen-activated protein kinase kinase kinase 11): biochemical pActivity 5.81
- MAP4K1 (mitogen-activated protein kinase kinase kinase kinase 1): biochemical pActivity 5.64
- MAP4K3 (mitogen-activated protein kinase kinase kinase kinase 3): biochemical pActivity 5.66
- MAPK1 (mitogen-activated protein kinase 1): biochemical pActivity 5.71
- MAPK3 (mitogen-activated protein kinase 3): biochemical pActivity 5.41
- MAPK7 (mitogen-activated protein kinase 7): biochemical pActivity 5.41
- MARK2 (microtubule affinity regulating kinase 2): biochemical pActivity 6.94
- MARK3 (microtubule affinity regulating kinase 3): biochemical pActivity 6.98
- MARK4 (microtubule affinity regulating kinase 4): biochemical pActivity 7.54
- MDM2 (MDM2 proto-oncogene): biochemical pActivity 8.25; cellular pActivity 8.25
- MELK (maternal embryonic leucine zipper kinase): biochemical pActivity 7.24
- MNAT1 (MNAT1 component of CDK activating kinase): biochemical pActivity 8.15
- MYLK3 (myosin light chain kinase 3): biochemical pActivity 6.46
- NTRK1 (neurotrophic receptor tyrosine kinase 1): biochemical pActivity 5.66
- PAK1 (p21 (RAC1) activated kinase 1): inhibitor; biochemical pActivity 7.44; cellular pActivity 7.28
- PAK2 (p21 (RAC1) activated kinase 2): inhibitor; biochemical pActivity 6.72
- PAK3 (p21 (RAC1) activated kinase 3): inhibitor; biochemical pActivity 7.0
- PAK4 (p21 (RAC1) activated kinase 4): inhibitor; biochemical pActivity 7.82; cellular pActivity 7.42; drug target
- PAK5 (p21 (RAC1) activated kinase 5): inhibitor; biochemical pActivity 6.77
- PAK6 (p21 (RAC1) activated kinase 6): inhibitor; biochemical pActivity 6.74
- PDGFRB (platelet derived growth factor receptor beta): biochemical pActivity 4.53
- PHKG2 (phosphorylase kinase catalytic subunit gamma 2): biochemical pActivity 7.28
- PKN1 (protein kinase N1): biochemical pActivity 7.09
- PLK4 (polo like kinase 4): biochemical pActivity 6.17
- PRKAA1 (protein kinase AMP-activated catalytic subunit alpha 1): biochemical pActivity 8.3
- PRKAB1 (protein kinase AMP-activated non-catalytic subunit beta 1): biochemical pActivity 8.3
- PRKACA (protein kinase cAMP-activated catalytic subunit alpha): biochemical pActivity 6.03
- PRKACB (protein kinase cAMP-activated catalytic subunit beta): biochemical pActivity 6.45
- PRKACG (protein kinase cAMP-activated catalytic subunit gamma): biochemical pActivity 7.18
- PRKAG1 (protein kinase AMP-activated non-catalytic subunit gamma 1): biochemical pActivity 8.22
- PRKAG2 (protein kinase AMP-activated non-catalytic subunit gamma 2): biochemical pActivity 8.3
- PRKCA (protein kinase C alpha): biochemical pActivity 6.06
- PRKCB (protein kinase C beta): biochemical pActivity 6.2
- PRKCD (protein kinase C delta): biochemical pActivity 6.01
- PRKCG (protein kinase C gamma): biochemical pActivity 7.23
- PRKCI (protein kinase C iota): biochemical pActivity 4.56
- PRKCQ (protein kinase C theta): biochemical pActivity 7.31
- PRKD1 (protein kinase D1): biochemical pActivity 7.68
- PRKD2 (protein kinase D2): biochemical pActivity 7.1
- PRKD3 (protein kinase D3): biochemical pActivity 6.57
- PRKG1 (protein kinase cGMP-dependent 1): biochemical pActivity 6.78
- PTK2B (protein tyrosine kinase 2 beta): biochemical pActivity 5.85
- RET (ret proto-oncogene): biochemical pActivity 6.14
- RPS6KA1 (ribosomal protein S6 kinase A1): biochemical pActivity 7.28
- RPS6KA2 (ribosomal protein S6 kinase A2): biochemical pActivity 6.84
- RPS6KA3 (ribosomal protein S6 kinase A3): biochemical pActivity 7.65
- RPS6KA4 (ribosomal protein S6 kinase A4): biochemical pActivity 6.96
- RPS6KA5 (ribosomal protein S6 kinase A5): biochemical pActivity 4.52
- RPS6KA6 (ribosomal protein S6 kinase A6): biochemical pActivity 8.4
- RPS6KB1 (ribosomal protein S6 kinase B1): biochemical pActivity 6.45
- SIK2 (salt inducible kinase 2): biochemical pActivity 5.9
- SRC (SRC proto-oncogene, non-receptor tyrosine kinase): biochemical pActivity 6.47
- STK11 (serine/threonine kinase 11): biochemical pActivity 6.36
- STK16 (serine/threonine kinase 16): biochemical pActivity 5.26
- STK24 (serine/threonine kinase 24): biochemical pActivity 6.43
- STK26 (serine/threonine kinase 26): biochemical pActivity 7.77
- STK3 (serine/threonine kinase 3): biochemical pActivity 5.66
- STK38 (serine/threonine kinase 38): biochemical pActivity 7.12
- STK4 (serine/threonine kinase 4): biochemical pActivity 5.37
- TBK1 (TANK binding kinase 1): biochemical pActivity 6.42
- TEC (tec protein tyrosine kinase): biochemical pActivity 5.91
- TP53 (tumor protein p53): biochemical pActivity 8.25; cellular pActivity 8.25
- ULK3 (unc-51 like kinase 3): biochemical pActivity 6.2
- WEE1 (WEE1 G2 checkpoint kinase): biochemical pActivity 5.56
- YES1 (YES proto-oncogene 1, Src family tyrosine kinase): biochemical pActivity 6.77

Compound: PF-03758309
